BEFIRADOL
Homo sapiens, Probes & Drugs

Targets (6):
- DRD1 (dopamine receptor D1): biochemical pActivity 4.58
- DRD2 (dopamine receptor D2): biochemical pActivity 4.58
- HTR2A (5-hydroxytryptamine receptor 2A): biochemical pActivity 4.64
- DRD3 (dopamine receptor D3): biochemical pActivity 5.0
- DRD4 (dopamine receptor D4): biochemical pActivity 5.7
- HTR1A (5-hydroxytryptamine receptor 1A): agonist; biochemical pActivity 8.9; cellular pActivity 7.61; drug target
